Set: clip2
Organism: Homo sapiens
Source: Harmonizome dataset GeneRIF Biological Term Annotations
Set type: biological term
Association: gene-biological term associations from literature-supported statements describing functions of genes
Measurement: association by literature curation
CAP-GLY domain containing linker protein 2. The protein encoded by this gene belongs to the family of cytoplasmic linker proteins, which have been proposed to mediate the interaction between specific membranous organelles and microtubules. This protein was found to associate with both microtubules and an organelle called the dendritic lamellar body. This gene is hemizygously deleted in Williams syndrome, a multisystem developmental disorder caused by the deletion of contiguous genes at 7q11.23. Alternative splicing of this gene generates 2 transcript variants. [provided by RefSeq, Jul 2008] (NCBI Entrez Gene Database, 7461)

Genes (4):
CLASP2, CLIP2, GTF2I, GTF2IRD1
